microRNA set: negative regulation of mast cell activation (GO:0033004)
Species: Mus musculus
Database: miEAA, GO Annotations indirect mature

microRNAs (24):
- mmu-let-7b-5p
- mmu-miR-1927
- mmu-miR-1933-3p
- mmu-miR-19b-3p
- mmu-miR-301b-3p
- mmu-miR-3057-3p
- mmu-miR-3067-5p
- mmu-miR-329-3p
- mmu-miR-346-5p
- mmu-miR-3470b
- mmu-miR-3473c
- mmu-miR-3572-3p
- mmu-miR-362-3p
- mmu-miR-434-3p
- mmu-miR-466f-3p
- mmu-miR-466i-3p
- mmu-miR-466m-3p
- mmu-miR-466o-3p
- mmu-miR-467f
- mmu-miR-582-3p
- mmu-miR-669f-3p
- mmu-miR-692
- mmu-miR-7a-5p
- mmu-miR-7b-5p
